Disease: autosomal recessive distal hereditary motor neuronopathy 4
Species: Caenorhabditis elegans
Database: Alliance of Genome Resources disease annotations
Description: An autosomal recessive distal hereditary motor neuronopathy characterized by onset in early childhood of rapidly progressing proximal muscle weakness with an early involvement of foot and hand muscles that has material basis in homozygous or compound heterozygous mutation in PLEKHG5 on 1p36.31.
Identifier: DOID:0111213
Synonyms: autosomal recessive distal spinal muscular atrophy 4; autosomal recessive distal spinal muscular atrophy type 4; autosomal recessive lower motor neuron disease with childhood onset; distal hereditary motor neuropathy, autosomal recessive 4; distal spinal muscular atrophy type 4; DSMA4
Parent terms: is a autosomal recessive distal hereditary motor neuronopathy
Evidence codes: IEA electronic annotation

Associated genes (1):
- rhgf-2 (DH domain-containing protein): implicated via orthology, IEA based on PLEKHG5 (Hsa)
